Infantile-onset TK2-related mitochondrial DNA maintenance defect, myopathic form
Homo sapiens, Orphanet rare diseases and associated genes

Identifier: ORPHA:730740
Parent terms: is a TK2-related mitochondrial DNA maintenance defect, myopathic form

Associated genes (1):
- TK2 (thymidine kinase 2): disease-causing germline mutation(s), PMID:23230576
